# set1c/compass complex

Organism: Homo sapiens
Source: Harmonizome dataset COMPARTMENTS Curated Protein Localization Evidence Scores
Set type: cellular component
Association: protein-cellular component associations by integrating evidence from manual literature curation
Measurement: association by literature curation

A conserved protein complex that catalyzes methylation of histone H3. In Saccharomyces the complex contains Shg1p, Sdc1p, Swd1p, Swd2p, Swd3p, Spp1p, Bre2p, and the trithorax-related Set1p; in mammals it contains the catalytic subunit (SETD1A or SETD1B), WDR5, WDR82, RBBP5, ASH2L/ASH2, CXXC1/CFP1, HCFC1 and DPY30. (Gene Ontology, GO_0048188)

Genes (9):
WDR5 SETD1A SETD1B DPY30 CXXC1 WDR82 RBBP5 HCFC1 ASH2L
